Organism: Homo sapiens
Source: ChIP-Atlas target genes
Method: ChIP-seq peaks within 1 kb of the transcription start site, averaged over public experiments; at most 1,000 genes are listed

Genes ranked by mean peak score (10):
PAXBP1, ELMOD1, PLA2G7, CMSS1, INTS5, RHOC, CRYBB2, STX6, BCL9, YJU2

Factor: DPPA3 (developmental pluripotency associated 3)
